Gene list: protein deacetylation (GO:0006476)
Species: Saccharomyces cerevisiae
Database: YeastEnrichr library GO Biological Process 2018
Set type: genes annotated to a Gene Ontology biological process

Genes (20):
HOS3, RCO1, HST1, SET3, HOS2, HDA2, HST4, CPR1, HOS4, HOS1, HDA1, SIN3, SET2, HST3, SNT1, SIF2, HDA3, DEP1, SDS3, EAF3
